Helper innate lymphoid cell, Intestine
Homo sapiens, CellMarker 2.0

Papers: CD127+ CD94+ innate lymphoid cells expressing granulysin and perforin are expanded in patients with Crohn's disease. Nature communications 2021 (PMID 34615883)
Tissue: Intestine
Condition: normal

Marker genes (2):
- KLRB1 (killer cell lectin like receptor B1): experiment (PMID 34615883)
- IL7R (interleukin 7 receptor): experiment (PMID 34615883)
